Synaptic term: regulation of postsynaptic density assembly
Species: Homo sapiens
Database: SynGO
GO term: GO:0099151

Annotated genes (14):
- CBLN1 (cerebellin 1 precursor): PMID 20395510 (intacttissue, cultneuron, em, confocal, knockout, overexpression)
- CRIPT (CXXC repeat containing interactor of PDZ3 domain): PMID 10570482 (cultneuron, confocal, overexpression)
- GRID2 (glutamate ionotropic receptor delta type subunit 2): PMID 20395510 (intacttissue, cultneuron, em, confocal, knockout)
- IL1RAP (interleukin 1 receptor accessory protein): PMID 22357843 (cultneuron, confocal, knockout, overexpression)
- LRFN1 (leucine rich repeat and fibronectin type III domain containing 1): PMID 16630835 (cultneuron, confocal, patchclamp, rnai, overexpression)
- LRFN4 (leucine rich repeat and fibronectin type III domain containing 4): PMID 20410109 (cultneuron, nonneuron, confocal, overexpression)
- LRRC4B (leucine rich repeat containing 4B): PMID 19252495 (cultneuron, confocal, patchclamp, rnai, overexpression)
- LRRTM1 (leucine rich repeat transmembrane neuronal 1): PMID 19285470 (cultneuron, wffluo, overexpression)
- LRRTM2 (leucine rich repeat transmembrane neuronal 2): PMID 19285470 (cultneuron, nonneuron, wffluo, generic, overexpression, antibody); PMID 19285470 (cultneuron, wffluo, overexpression)
- NRXN1 (neurexin 1): PMID 21410790 (cultneuron, confocal, overexpression)
- PTK2B (protein tyrosine kinase 2 beta): PMID 28555636 (cultneuron, confocal, knockout)
- PTPRD (protein tyrosine phosphatase receptor type D): PMID 22357843 (cultneuron, nonneuron, confocal, generic, overexpression); PMID 29024665 (cultneuron, confocal, antagonist)
- PTPRS (protein tyrosine phosphatase receptor type S): PMID 21262467 (intacttissue, cultneuron, confocal, overexpression); PMID 21262467 (cultneuron, confocal, overexpression, antagonist)
- SIPA1L1 (signal induced proliferation associated 1 like 1): PMID 11502259 (cultneuron, nonneuron, confocal, overexpression)
